# BBX (BBX high mobility group box domain containing)

Organism: Homo sapiens
Source: ChEA3 tissue library, lung
Content: genes co-expressed with the factor in samples of this tissue

Co-expressed genes (300):
CSNK1G3 KDM5A RLF SRPK2 NEDD1 PPP2R5E MSH3 MTF2 TOPORS KLHL28 TAF3 COG5 DNAJA2 PPP1R12A PRPF40A GPBP1 DARS1 SLC38A1 CEP85L ZNF644 CCSER2 KMT2E MIS18BP1 PHF3 G3BP1
DDX50 INPP4B TUT7 PTPN4 FOXN2 ZNF800 SLF1 ZNF699 CENPC HELZ CBLB N4BP2 STK4 CBLL1 CCNH CDC42SE2 LTN1 NEMF ZFR WAPL FANCM ZBTB11 ZNF324 BTG1 AL109923.1
PLCXD2 RNF34 DYM CARNMT1 KIF20B TBC1D23 BARD1 GABPB1 SP4 CD96 IL2RG ATF2 P2RY10 SAMD9 LRRC58 TDP1 SBNO1 INTS13 PRKCQ LTA UBE3A HNRNPC SDAD1 ZNF281 LRIF1
ATF7IP ERCC6L2 PHF20 POT1 GFI1 ADPRM ZNF420 UBE2G1 HPS3 SKAP1 ZFP1 SNW1 SNAI3 GATA3 MYNN CCDC91 RO60 ZZZ3 RIF1 CYTIP NCOR1 TGS1 CDC73 INVS STK17A
NDE1 CAPZA1 DBF4 RHOH ATRX YWHAB ABHD10 ASB7 PUM1 PPP2R5C CWF19L2 RC3H2 EMSY ZNF292 ZCCHC7 RFC1 RSF1 CRKL HERPUD2 USP37 SFXN1 ZNF286A AL078584.1 HNRNPLL LRRC8D
RP11-75L1.2 FIP1L1 BLOC1S5 SASS6 KPNA6 EOMES FRG1CP RAPGEF6 RNF4 CTSW RP11-61L23.2 ZNF14 EXOC2 AC125232.1 PRDM1 BLTP3B NAA35 SH2D2A PYHIN1 KPNA1 KLHL11 SMC3 ZNF460 NIPBL RP11-16E23.4
NCBP1 FYN GMPS MTRNR2L12 G3BP2 ELF1 CFAP97 UBXN7 CEP57 GPR18 TRBC1 ITCH SENP1 TMEM184C COX10 SLC4A7 XRCC5 THOC2 DCP1B PLEKHF1 TOMM20P2 ORAI1 NR3C1 VCPIP1 ENOX2
ZNF394 ERBIN SYTL3 VMA21 SRBD1 TNPO1P1 CEP350 SP3 ZBTB33 STX17 ADA NUP88 ZBTB2 KARS1 NPAT NCR3 RSBN1 RBM41 DUSP2 RESF1 APPL1 UBASH3A BRD10 ZNF654 MORC3
GTF2E2 WARS2 CRLF3 OXNAD1 PGK1 RP11-705C15.2 LIN54 MIER1 AC107982.4 BAG5 LCK RAC2 RFFL CGAS TMX1 UBE2D2 DUSP10 TNPO1 TBCCD1 TARS1 SAMTOR LY9 DEF6 PALB2 CARD11
ANKRD36B MTRNR2L8 XRN1 FGFR1OP2 PHKG1 SRP72P2 FTH1P22 STYX RBL1 ZC3HAV1 MAN1A2 S1PR4 ZNF184 CD69 TMED8 STK26 HLTF COPS3 CACUL1 MAT2B FYTTD1 SCML4 MRPL53P1 IL2RB TMEM183A
MAPK1IP1L ANKRD12 STAT4 NSMCE3 PRKCH PTGDR TMEM131L TERF2IP CEP128 RBM27 FRG1BP STAG1 SEPTIN6 LNPEP JAK1 ZNF148 THEMIS RNGTT LYSMD2 RBM48 RP11-23J18.1 FBXW7 NAA15 NAA50 SIAH2
GNA13 PDCD2 FCMR ZNF770 PTBP3 YME1L1 APOBEC3C OTULIN BRCA2 FAM169A PTPN7 TAF5 ARID4B TRGC1 SNU13 BDP1 PPIG SMG1P2 TPI1 RNF7 ZNF518B COQ10B SET MRPL10 RASGRP1
